Peripheral edema
Homo sapiens, Human Phenotype Ontology gene annotations

An abnormal accumulation of interstitial fluid in the soft tissues of the limbs.

Identifier: HP:0012398
Synonyms: Peripheral oedema
Parent terms: is a Edema

Genes with this phenotype in their diseases (11):
- ZNHIT3 (zinc finger HIT-type containing 3): PEHO syndrome (ORPHA:2836, frequent)
- EPHB4 (EPH receptor B4): Meige disease (ORPHA:90186, occasional)
- PRKAG2 (protein kinase AMP-activated non-catalytic subunit gamma 2): lethal congenital glycogen storage disease of heart (OMIM:261740, 1/5)
- TNNT2 (troponin T2, cardiac type): Familial isolated restrictive cardiomyopathy (ORPHA:75249, occasional)
- KIF20A (kinesin family member 20A): Familial isolated restrictive cardiomyopathy (ORPHA:75249, occasional)
- TLL1 (tolloid like 1): Atrial septal defect, ostium primum type (ORPHA:99106, occasional)
- FSHR (follicle stimulating hormone receptor): Ovarian hyperstimulation syndrome (ORPHA:64739, occasional)
- SLC34A2 (solute carrier family 34 member 2): Pulmonary alveolar microlithiasis (ORPHA:60025, occasional)
- TNNI3 (troponin I3, cardiac type): Familial isolated restrictive cardiomyopathy (ORPHA:75249, occasional)
- MYPN (myopalladin): Familial isolated restrictive cardiomyopathy (ORPHA:75249, occasional)
- FLNC (filamin C): Familial isolated restrictive cardiomyopathy (ORPHA:75249, occasional)
